Organism: Homo sapiens
Source: Harmonizome dataset Reactome Pathways 2024
Set type: pathway
Association: protein-pathway associations from curated pathways
Measurement: association by literature curation

Genes (42):
- AKAP5 (A-kinase anchoring protein 5)
- GNG11 (G protein subunit gamma 11)
- KCNC2 (potassium voltage-gated channel subfamily C member 2)
- GNB2 (G protein subunit beta 2)
- GNG10 (G protein subunit gamma 10)
- PRKACG (protein kinase cAMP-activated catalytic subunit gamma)
- GNB4 (G protein subunit beta 4)
- GNAS (GNAS complex locus)
- RAPGEF4 (Rap guanine nucleotide exchange factor 4)
- GNG7 (G protein subunit gamma 7)
- GNB5 (G protein subunit beta 5)
- PRKAR1A (protein kinase cAMP-dependent type I regulatory subunit alpha)
- RAP1A (RAP1A, member of RAS oncogene family)
- KCNG2 (potassium voltage-gated channel modifier subfamily G member 2)
- ITPR2 (inositol 1,4,5-trisphosphate receptor type 2)
- GNG2 (G protein subunit gamma 2)
- IQGAP1 (IQ motif containing GTPase activating protein 1)
- ITPR3 (inositol 1,4,5-trisphosphate receptor type 3)
- GNG12 (G protein subunit gamma 12)
- PRKACB (protein kinase cAMP-activated catalytic subunit beta)
- GNG8 (G protein subunit gamma 8)
- RAPGEF3 (Rap guanine nucleotide exchange factor 3)
- PRKAR2B (protein kinase cAMP-dependent type II regulatory subunit beta)
- KCNS3 (potassium voltage-gated channel modifier subfamily S member 3)
- PRKAR2A (protein kinase cAMP-dependent type II regulatory subunit alpha)
- ITPR1 (inositol 1,4,5-trisphosphate receptor type 1)
- ADCY5 (adenylate cyclase 5)
- GNG3 (G protein subunit gamma 3)
- GNGT1 (G protein subunit gamma transducin 1)
- GNB3 (G protein subunit beta 3)
- ADCY8 (adenylate cyclase 8)
- PRKACA (protein kinase cAMP-activated catalytic subunit alpha)
- GNG5 (G protein subunit gamma 5)
- KCNB1 (potassium voltage-gated channel subfamily B member 1)
- GNG13 (G protein subunit gamma 13)
- GNG4 (G protein subunit gamma 4)
- ADCY6 (adenylate cyclase 6)
- GLP1R (glucagon like peptide 1 receptor)
- GNB1 (G protein subunit beta 1)
- GCG (glucagon)
- PRKAR1B (protein kinase cAMP-dependent type I regulatory subunit beta)
- GNGT2 (G protein subunit gamma transducin 2)

Gene list: Glucagon-like Peptide-1 (GLP1) regulates insulin secretion
Link: https://reactome.org/PathwayBrowser/#/R-HSA-381676
